Organism: Homo sapiens
Source: Enrichr library Rare Diseases GeneRIF ARCHS4 Predictions
Set type: genes associated with a disease
Resource: https://www.ncbi.nlm.nih.gov/gene/about-generif

Genes (200):
CLIP3 NFASC SULT4A1 SLC22A17 CADM3 ADCY1 RTN4 KCNQ2 DLG2 PSD RUNDC3A B3GAT1 ATP9A DTNA NAPB MYT1L CHN1 NCS1 NCAM1 DCLK1 NDRG4 MPPED1 ARNT2 DNM1 KCNT1
CACNA2D1 DNAJC6 KCNA2 PPP2R2C RAB3A TPPP SYT1 ADAM22 MAP2 ATP1A3 SYT11 CAMK2A CPLX2 PAK3 GUCY1A2 APBA1 CTNND2 SLC12A5 RPH3A ZNF365 DOCK3 SGIP1 SYN2 SCN3B NPTXR
GRIN2A PJA2 RBFOX1 CDK5R1 MAPT PPFIA2 SNAP25 PCLO MAPK8IP2 ZBTB18 RAPGEF4 RAB3C SLC6A17 SPTBN4 PHYHIP OLFM1 CAMK2B RTN1 STX1B SCD5 CLCN4 DOK6 SYNPR SCN2A RASGRF1
AKT3 AK5 PEX5L GNAO1 TMEM59L UNC13A ADGRL3 NRXN1 NAP1L2 SYP APC GABRA1 GABRA4 FMN2 SCN8A FBXL16 ANK2 KCNC2 TTLL7 CHL1 TMOD2 PNMA8B MTURN MAGI2 SH3GL2
NBEA TMEM151B RP3-403A15.5 GRIA2 RUFY3 SV2B SHC3 GALNT17 BMERB1 PSD3 SCN2B SLC17A7 CALM1 FAIM2 BSN DLG4 CTNNA2 KCNQ3 IDS VSNL1 SYN1 CEP170 ZYG11B GRIN1 STXBP1
LGI3 ATP2B3 ENO2 NRCAM RAB6B SLC1A2 GABBR1 PPP2R2B KCNJ9 ATRNL1 PNMA2 PTPRD PTPN5 ANKS1B ARHGAP21 CADPS CNTN1 KIF1B ST8SIA3 FAT3 MEF2C ENC1 DNM3 TSPAN7 NSG2
KIF5A KIF3C SERINC1 ADGRB2 DLGAP1 DPYSL2 PHF24 PREPL NMNAT2 GRIN2B SEPTIN3 KCNC1 CSRNP3 RIMS3 KIF1A SNAP91 NECAB1 FRRS1L APLP1 C14orf132 GPRASP1 CLVS2 AKAP6 SLC6A1 LONRF2
CADM2 MAP1A APBB1 CHD5 SYT16 ATP2B2 SLC8A2 HPCA KIDINS220 PACSIN1 KALRN SCAMP5 PLPPR4 SERPINI1 CREG2 DYNC1I1 MYO5A TMEM130 NRXN2 DIRAS2 GABRG2 FAM163B TRIM2 HPCAL4 NCDN

Gene set: Chromosome 3 duplication syndrome
